Set: MBIP
Species: Homo sapiens
Database: Enrichr library BioPlex 2017
Set type: proteins that physically interact with the named protein or belong to its complex
Resource: http://bioplex.hms.harvard.edu/

Genes (36):
- LMO2 (LIM domain only 2)
- IKZF5 (IKAROS family zinc finger 5)
- MYF6 (myogenic factor 6)
- CIBAR1 (CBY1 interacting BAR domain containing 1)
- SGF29 (SAGA complex associated factor 29)
- STXBP4 (syntaxin binding protein 4)
- TADA2A (transcriptional adaptor 2A)
- OSGEP (O-sialoglycoprotein endopeptidase)
- KLHL26 (kelch like family member 26)
- CTR9 (CTR9 component of Paf1/RNA polymerase II complex)
- YEATS2 (YEATS domain containing 2)
- BRMS1 (BRMS1 transcriptional repressor and anoikis regulator)
- KYAT1 (kynurenine aminotransferase 1)
- CCDC85C (coiled-coil domain containing 85C)
- CDH19 (cadherin 19)
- CRTAP (cartilage associated protein)
- PHLDB3 (pleckstrin homology like domain family B member 3)
- FAM199X (family with sequence similarity 199, X-linked)
- TPRKB (TP53RK binding protein)
- GMCL1 (germ cell-less 1, spermatogenesis associated)
- DR1 (down-regulator of transcription 1)
- TP53RK (TP53 regulating kinase)
- KAT2B (lysine acetyltransferase 2B)
- TUBA4A (tubulin alpha 4a)
- PSMC3 (proteasome 26S subunit, ATPase 3)
- CARD8 (caspase recruitment domain family member 8)
- RFWD3 (ring finger and WD repeat domain 3)
- WDR5 (WD repeat domain 5)
- ZZZ3 (zinc finger ZZ-type containing 3)
- KAT14 (lysine acetyltransferase 14)
- CBY2 (chibby family member 2)
- PSME3 (proteasome activator subunit 3)
- NCAPH2 (non-SMC condensin II complex subunit H2)
- KAT2A (lysine acetyltransferase 2A)
- ZBTB35 (zinc finger and BTB domain containing 35)
- TADA3 (transcriptional adaptor 3)
